Organism: Homo sapiens
Source: Enrichr library Rare Diseases GeneRIF Gene Lists
Set type: genes associated with a disease
Resource: https://www.ncbi.nlm.nih.gov/gene/about-generif

Genes (91):
TRPV5, HIC1, TSC1, VWF, PRLR, PTHLH, TP63, KCNQ1, RGS5, RASSF1, AIP, TET2, ACE, EZH2, CLDN16, LEP, TNFSF11, SOST, CST3, TNFSF10, TRPV6, NOS3, TRPM6, ACTA2, MIR296,
IGF1, SLC12A1, PRKAR1A, CDKN2B, SELE, PCNA, MEN1, FAS, RET, CDKN2C, MIR28, IL17A, GNA11, SLC26A6, MIR24-1, ADAM17, GC, ADM, USP6, MIR24-2, CDC73, KL, ESR1, ADIPOQ, PTGS2,
ELF4, FLNA, WT1, AP2S1, FGFR1, LRP5, CDKN1B, SPINK1, CTNNB1, PRSS2, TGFB1, PTGS1, ESR2, ALB, MAB21L1, PRSS1, CTRC, CELA3B, CDKN1A, CASR, GCM2, WNT3, PTH, CYP27B1, IL6R,
CFTR, GHRH, COL1A1, TNFRSF11B, CRP, APC, SDHAF2, ADGRG2, MKI67, FGF23, VDR, CCND1, CLDN1, CASP8, VEGFA, MAPK8

Set: Hyperparathyroidism primary
